Organism: Homo sapiens
Source: DISEASES (Jensen lab), knowledge channel; confidence from 1 to 5

Genes annotated directly: confidence 5, MedlinePlus (14):
- NR0B1 (nuclear receptor subfamily 0 group B member 1)
- MRAP (melanocortin 2 receptor accessory protein)
- CYP11B2 (cytochrome P450 family 11 subfamily B member 2)
- FH (fumarate hydratase)
- NNT (nicotinamide nucleotide transhydrogenase)
- GNAS (GNAS complex locus)
- MCM4 (minichromosome maintenance complex component 4)
- SERPINA6 (serpin family A member 6)
- TXNRD2 (thioredoxin reductase 2)
- ARMC5 (armadillo repeat containing 5)
- PDE11A (phosphodiesterase 11A)
- MC2R (melanocortin 2 receptor)
- MEN1 (menin 1)
- APC (APC regulator of Wnt signaling pathway)

Term: ICD10:E279
